Organism: Homo sapiens
Source: RegNetwork

Targets (4):
- DVL1 (dishevelled segment polarity protein 1)
- DVL2 (dishevelled segment polarity protein 2)
- DVL3 (dishevelled segment polarity protein 3)
- TGFA (transforming growth factor alpha)

Regulator: NKD2 (NKD inhibitor of Wnt signaling pathway 2)
